Osteolysis
Mus musculus, Rat Genome Database disease ontology annotations

Dissolution of bone that particularly involves the removal or loss of calcium.

Identifier: DOID:9006081
Synonyms: Osteolyses
Parent terms: is a bone resorption disease
Child terms with annotated genes: Winchester syndrome (1); Nestor-Guillermo progeria syndrome (1); familial expansile osteolysis (1); Gorham's disease (1); Acro-Osteolysis (11); Osteolysis Hereditary Multicentric (3)
Evidence codes: IMP mutant phenotype; ISO sequence orthology

Genes annotated directly (9):
- Mmp7 (matrix metallopeptidase 7): IMP PMID:15894268
- Mmp2 (matrix metallopeptidase 2): ISO PMID:16542393
- Pthlh (parathyroid hormone-like peptide): ISO from CTD PMID:11054717
- Tnfsf11 (tumor necrosis factor (ligand) superfamily, member 11): ISO from CTD PMID:18606716
- Tnf (tumor necrosis factor): ISO from CTD PMID:15878362
- Spp1 (secreted phosphoprotein 1): ISO from CTD PMID:22407340
- Antxr2 (anthrax toxin receptor 2): ISO from CTD PMID:12973667
- Ibsp (integrin binding sialoprotein): ISO from CTD PMID:22407340
- Tnfrsf11b (tumor necrosis factor receptor superfamily, member 11b (osteoprotegerin)): ISO from CTD PMID:12548581

Further genes annotated to more specific terms (17):
- Banf1 (BAF nuclear assembly factor 1)
- Ctsc (cathepsin C)
- Ctsk (cathepsin K)
- Ddr2 (discoidin domain receptor family, member 2)
- Lemd3 (LEM domain containing 3)
- Lmna (lamin A)
- Lpcat2 (lysophosphatidylcholine acyltransferase 2)
- Mafb (MAF bZIP transcription factor B)
- Mmp14 (matrix metallopeptidase 14 (membrane-inserted))
- Mmp9 (matrix metallopeptidase 9)
- Notch2 (notch 2)
- Pdgfrb (platelet derived growth factor receptor, beta polypeptide)
- Phgdh (3-phosphoglycerate dehydrogenase)
- Smad4 (SMAD family member 4)
- Tbx15 (T-box 15)
- Tnfrsf11a (tumor necrosis factor receptor superfamily, member 11a, NFKB activator)
- Zmpste24 (zinc metallopeptidase, STE24)
